Organism: Homo sapiens
Source: Enrichr library TargetScan microRNA 2017
Set type: predicted targets of a microRNA
Resource: http://www.targetscan.org/

Genes (647):
AAK1 ABAT ABCB9 ABHD17C ABLIM2 ACKR2 ACSF3 ACVR1B ADAD2 ADAMTS14 ADAMTS15 ADARB2 ADCY1 ADCY9 ADGRF3 ADGRL1 ADH6 ADIPOR2 ADRA1D AFAP1 AFF2 AFG2A AGBL4 AJUBA AK2
AKAP12 AKAP13 AKAP7 ALPG ALPK3 ALPP AMZ1 ANKRD2 ANKRD52 ANKS1B ANO6 ANXA13 AP5Z1 APPBP2 ARC ARF5 ARFRP1 ARHGAP26 ASCL2 ASIC1 ASPNAT ATG13 ATG4A ATG7 ATG9B
ATP1A1 ATP1B4 ATP5F1D ATP6V0E2 AUNIP BCL7A BCL7B BCR BGN BLK BMP1 BMP7 BMP8A BMP8B BOK BPNT1 BRD3 BRD8 BRI3 BRME1 BTN3A2 C11orf86 C11orf87 C14orf180 C19orf25
C1orf159 C1orf198 C1orf21 C1QL4 C1QTNF1 C1QTNF8 C22orf23 C22orf46P C2CD4C C3orf70 C8orf82 CACNG2 CACTIN CADM3 CAMK2N2 CANT1 CASK CAV3 CBARP CBX4 CCDC106 CCDC140 CCDC174 CCDC6 CCM2L
CCNF CD5 CD93 CD99L2 CDC42EP2 CDH5 CDK5R2 CDKN1A CECR2 CELF2 CELF5 CELSR1 CENPO CENPP CEP20 CERK CFLAR CHD2 CHID1 CHMP1A CHMP6 CIDEC CIROZ CLASP1 CLCN7
CLDN18 CLEC16A CLEC9A CLN6 CMBL CNDP2 CNPY1 COL1A1 CORO2B COX18 CREBBP CSNK1G2 CSTPP1 CTBP1 CTC1 CTDSP2 CTIF CTXN1 CUX1 CXCR5 CYS1 DBNDD1 DCTD DDA1 DDC
DDX51 DENND1A DEXI DGKZ DIDO1 DIPK2A DIRAS1 DLG2 DLGAP2 DMD DNASE1L1 DOCK9 DOHH DOK7 DPEP1 DRC3 DTNA E2F7 EARS2 EGR2 EHBP1L1 EIF3B ELF3 ELFN2 ENDOV
ENOX2 ENTPD8 EPG5 ERC1 ERG ERVFRD-1 ESPN ESYT2 ETV5 EVA1A EVI5L EXOC7 FAIM2 FAM131A FAM13B FAM167A FAM180A FAM3D FAM53B FAXDC2 FBXL18 FBXO6 FECH FEV FGB
FGD3 FGF17 FHOD1 FLT4 FOXK1 FRAT2 FRMD6 FSTL4 FXYD7 GALNT11 GDF6 GGPS1 GGT6 GID4 GIGYF2 GJB4 GLIS2 GNG7 GPR108 GPR155 GPR26 GRIN2A GRIN3A GSPT1 GTF3C5
H2AC6 H6PD HDAC4 HES2 HIP1 HIPK1 HMG20B HNRNPUL1 HOXB13 HOXB4 HTT IBA57 ICOS ICOSLG IER5L IGFBP3 IGFBP5 IKZF3 IKZF4 IL11 IL17RE ILRUN IMMT INF2 INSC
INSR INSYN2B IPO9 IRS2 IRX5 ISOC2 ITGA11 ITGA7 ITGB4 ITIH5 ITIH6 JAKMIP3 JUP KANSL3 KBTBD11 KCNA3 KCNAB2 KCNK3 KCNK4 KCNN3 KCTD15 KDM6B KIAA0513 KIF21B KLF12
KMT2A KRT12 KRTAP2-1 LATS2 LBH LBX1 LDB3 LETM1 LGI3 LGI4 LHFPL3 LINC02872 LINC02915 LINC03040 LINGO3 LPIN2 LRCH4 LRRC27 LRRC56 LRRC7 LRRC8A LRRTM4 LTBP1 LY6H MAD1L1
MAF MAFB MAFK MAP3K15 MARCHF4 MARCO MBP MCC MED12L MED13L MED6 MEN1 METTL16 METTL21A MFAP1 MFAP3L MFGE8 MFSD2A MGAT4B MICALL2 MIER3 MMP25 MNX1 MPDU1 MPV17
MRM2 MRPL4 MRPL54 MS4A15 MSI1 MSRB3 MTG1 MTHFR MTPAP MUC21 MVK MYH15 N4BP1 N4BP3 NAB2 NACC2 NCK2 NCR1 NDEL1 NDRG4 NEFH NEIL2 NELFB NELL2 NF2
NFKB2 NKX2-4 NKX3-2 NMRK2 NOVA2 NPY1R NRBF2 NRN1 NRXN2 NRXN3 NSUN5 NTSR1 NUP188 NUP210 NXPE3 NXPH3 OAF OCLN OTUB2 OTUD6A OXCT1 P2RY11 PAGR1 PAIP2B PAK6-AS1
PBOV1 PCGF3 PCSK1 PCSK2 PCSK6 PDE4A PDK3 PDLIM2 PDXK PEA15 PEX14 PEX16 PFKFB2 PHETA2 PHF1 PHF14 PIANP PIGX PIK3R1 PIK3R2 PIP5K1C PITPNM2 PITPNM3 PKD2L1 PLA2G2D
PLA2G4F PLAAT3 PLOD3 PLXNB3 PMEPA1 PMPCA POLD4 POLE3 POTEA PPAN-P2RY11 PPFIA4 PPM1F PPP1R12B PPP1R18 PPP2R2C PRNP PRR23A PRX PSAPL1 PSEN1 PSMG3 PTBP1 PTCD3 PTGIS PTPRN2
PTTG1IP PYGB RAB11FIP2 RAB13 RAB22A RAB3B RABEP2 RAI1 RAPGEF1 RASAL1 RASGRF1 RAVER1 RAX RBM15B RCC2 RCOR1 RER1 REXO1L1P RFT1 RFX1 RFX2 RGL1 RGS11 RGS3 RGS9BP
RHOBTB2 RHOD RIMS4 RNF40 RPS6KA4 RPTOR RSPO4 RUNX1 RUNX3 RXRB RYR2 S1PR2 SACK1C SAPCD2 SASH1 SAYSD1 SCAMP4 SCARF1 SCRN2 SCRT2 SDCBP SDF4 SDHAF1 SDK2 SEC61A1
SELENOW SELPLG SEMA5A SEMA6B SERAC1 SERBP1 SERF1A SERF1B SERPINH1 SFXN5 SGSM1 SH3BGRL2 SH3BP2 SH3BP4 SH3RF3 SHB SHC3 SHOX SIRPA SLC16A2 SLC23A1 SLC25A35 SLC25A53 SLC37A2 SLC39A1
SLC39A13 SLC4A1 SLC60A1 SLC9A1 SMAD7 SMG6 SNAPC3 SNED1 SNX19 SNX29 SNX6 SOX11 SOX14 SP1 SP140L SP5 SPAG11B SPATA13 SPATA31J1 SPEF2 SPI1 SPRTN SRD5A2 SRD5A3 SREBF1
SSH1 SSR1 ST3GAL1 ST8SIA1 STAU2 STK11 STK38 SUPT16H SURF6 SUSD2 SV2B SVIL SYN2 SYNE4 SYNPO2 TACR1 TACSTD2 TAF6L TAFA5 TBC1D14 TBC1D20 TBC1D22B TBC1D24 TBC1D28 TBL1X
TCF3 TCHP TEC TECPR2 TECR TERF2 TFEB TGFB1I1 TGM1 TH TIMM10 TIMM13 TIRAP TMED5 TMEM132D TMEM151A TMEM201 TMEM259 TMEM33 TMEM52B TMEM88 TMUB1 TNIP1 TNNI1 TOM1L2
TOR4A TP73 TPM3 TPPP TPRN TRARG1 TRERF1 TRIM9 TRMT61A TRRAP TSPAN33 TSPAN4 TTBK1 TTC23 TTC39C TTLL10 TUFT1 TYSND1 UBALD1 UBASH3A UBE2J2 UBE2O UBE3B UGT8 UNC13A
UPF1 USP5 USP6NL VAMP8 VASN VEGFA VMAC VOPP1 VPS26B VPS53 VRK3 WASF2 WDR33 WDR7 WDR76 WEE1 WHAMM WNT5B WNT8B ZAP70 ZBTB34 ZBTB46 ZC3H4 ZC3H7B ZCCHC24
ZDHHC3 ZDHHC7 ZDHHC8 ZFP36L1 ZFP41 ZFYVE19 ZKSCAN7 ZMIZ2 ZMYND11 ZNF280B ZNF467 ZNF490 ZNF512B ZNF555 ZNF618 ZNF701 ZNF710 ZNF79 ZNF827 ZNF837 ZNF862 ZNRF1

Set: hsa-miR-4497
